# Leprosy

Organism: Homo sapiens
Source: Harmonizome dataset DISEASES Text-mining Gene-Disease Association Evidence Scores 2025
Set type: disease
Association: gene-disease associations from automated text-mining of biomedical literature
Measurement: association by text-mining

A chronic granulomatous infection caused by MYCOBACTERIUM LEPRAE. The granulomatous lesions are manifested in the skin, the mucous membranes, and the peripheral nerves. Two polar or principal types are lepromatous and tuberculoid. (Experimental Factor Ontology, EFO_0001054)

Genes (573):
SDHD, IFNG, PACRG, CCDC122, SLC11A1, LACC1, CD4, TNF, MLLT1, IL10, NOD2, TLR2, TLR1, LRRK2, IL2, IL1B, CD8A, IL4, IL6, PRKN, HSPD1, CD1B, RIPK2, IL17A, TNFSF15,
HLA-DRB1, HLA-B, TLR4, ESX1, CD209, ALB, FCN2, TLR6, IL5, IL1A, CXCL10, LILRA2, TGFB1, CXCL8, IL23R, RAB32, IRGM, CD1C, FOXP3, HLA-A, CRBN, CCL2, CD1E, CD1D, CSF2,
IL13, HLA-C, GNLY, TLR10, HLA-DQA1, CD1A, CCDC88B, IL18, TLR9, IFNB1, MBL2, CCL4, EHF, NOD1, IFNA1, FCN1, CD68, SNX20, CD86, CD80, CARD9, IL15, HLA-DQB1, CD163, NFKB1,
IFNGR1, PDE6B, IL22, CYP27B1, IL18R1, ATG16L1, CRP, BTNL2, LTA, DEFB4A, TNFRSF25, LEP, MYD88, PRF1, FCN3, LTA4H, STAT1, ACE, CASP1, CCL3, IL18RAP, IL17F, RAB29, IL12RB2, DEFB4B,
CD28, PXDNL, CD207, PXDN, TOR1B, MRC1, TLR3, CD40, CLEC7A, REX1BD, CCR5, NGF, MASP2, NELFCD, TLR7, TLR5, HLA-DQA2, CAMP, INS, IL32, ICAM1, HSPE1, TIRAP, ITGAX, CCL5,
TPGS1, NLRP3, CLEC4E, IL12RB1, IL26, APOH, MASP1, NCKIPSD, CD83, LRRK1, FCGR1A, ZNF740, FCGR3A, FCGR3B, CORO1A, SNCA, IDO1, FAM180B, RAB10, CTLA4, G6PD, HSPA4, TYK2, MTOR, KCNA3,
MPO, NGFR, PTGS2, TLR8, NINJ1, NOS2, IL1R1, STAT3, GAPDH, TNFSF8, AKT1, DAG1, CXCL9, IFNAR1, TMSB10, PLIN2, GZMB, CD40LG, PPARG, IL9, H6PD, EGR2, INHA, GPT, DDB1,
UCHL1, TNFRSF10A, PTPN22, TOLLIP, LY96, C3, C4A, IL2RA, SLC29A3, TAC1, IFNGR2, SELE, NLRP1, IRAK1, ITGAM, OAS1, IRF3, S100A12, SAA1, ACTB, LMLN, ARG1, PPIG, SCARB2, IRF8,
MBP, HP, HLA-DPB1, IL7, JUN, RAB8A, BCL2, PRPF40A, CASP3, PINK1, MMP9, ITIH4, KCNK4, CD276, SELL, ICAM3, ACE2, SCARB1, STAT4, ORM1, TBL1X, CD36, CCR7, LILRB5, FASLG,
IFNA2, FN1, HLA-DRB5, CSF3, DHX9, CHIT1, IKZF3, ERVW-1, PRTN3, CXCR3, CSF1, CALCOCO2, TNFRSF1A, CUL4A, CD19, CYP2C9, PIK3CG, RORC, CYP3A4, CGAS, SYK, ORM2, LAMP1, TBX21, CASP8,
IL10RA, TBK1, CCR2, IFNA17, CYCS, LILRA6, C4B, PTPRC, CD69, HLA-DPA1, PIK3CD, MAPK3, BTN3A1, SOCS1, SERPINA1, PIK3CB, CLEC6A, IKZF1, APOE, CIITA, PIK3CA, MUC19, OASL, NFKBIA, BTNL9,
MFHAS1, SCP2, IL3RA, BDNF, CCL11, IDO2, MAF, IRF7, SOX10, SAA2, HIF1A, RAB5A, IFNA13, TRAF6, ATG5, IL1RN, LTF, TP53, PTX3, DEFB1, IFNA8, SLC11A2, CCRL2, IGF1, ULK1,
SLC26A3, BECN1, IFNA14, CXCL11, CYBB, IFNA4, MMP2, BTN3A3, FGF7, IFNA16, IFNA10, IFNA7, IFNA21, IFNA5, ACHE, CD27, CCR6, AHR, ARG2, GBP5, ACKR2, GPX2, CCL20, GPX5, IFNA6,
TRMO, GPX3, GPX7, GAL3ST4, GPX6, HLA-DRA, TREM2, GPX8, IRAK4, IRF5, BCHE, SLC7A2, DYNLT1, CR1, IRF1, TYR, CTSB, AMY2A, CCL22, CXCR4, ERV3-1, CYP24A1, ERVFRD-1, HMOX1, NCAM1,
CXCL2, BTN3A2, ELF3, IFNL3, APOL1, MSR1, MGAM, MICB, APOA1, NEBL, GATA3, FGF8, STAT2, JAK2, STAT6, CXCL1, F2, HMGCR, CCL17, JAG1, CD2, ISG15, ZNF410, PARK7, TRPV1,
SI, VCAM1, DHFR, CYP2C19, IRF4, TTR, CD274, BAX, CD38, KIR2DL1, PLIN1, KIR3DL1, SPI1, CDH18, ANXA5, F3, IL7R, ASCL2, SEC61A1, AKR1B10, FGF2, BTN1A1, SLC24A5, CCL18, KNG1,
LGALS3, BTNL3, CD5, LCK, AMY2B, MAPT, FUT2, DHFR2, FGD4, RAG1, ACKR1, ATG12, NBR1, FCGR2A, DNAH8, RAB38, SQSTM1, TNP1, IFIH1, LCE1A, B2M, FLG, ATG14, FGF10, KRT10,
DEFB103A, BTN2A1, ATP12A, ESCO2, ATP4A, PTH, LY75, LY75-CD302, AMY1B, EGF, MYC, FLG2, ZAP70, DSG1, NAT2, NLRC4, ZNF684, KRT73, SNRNP70, CTNNB1, ADCY9, PMP22, ITGAE, IFNAR2, LCE1B,
FGF18, APP, FGF9, CYB5R5, PIK3C3, CYP2B6, FGF17, GNAI3, AIM2, CXCL13, REL, IFITM3, FGF22, FGF16, FGF6, ALOX5, FGF20, CSNK1A1, ESCO1, FGF5, PITPNM1, KIR2DL3, KLRK1, CFH, FGD1,
IL33R, FGF3, IL3, FGF4, TMPRSS2, SRC, CYP2D6, RUBCN, MPZL1, KLRB1, ERBB2, CTSS, DPP4, CTSD, IL4R, ERAP1, JAK1, NFKBIL1, FCGR2B, ADGB, CYB5R4, CD34, GPT2, HBB, RPLP2,
TNFAIP3, LIPE, LILRB3, SCN9A, IL33, CCR9, SOD2, CYB5R2, S100A9, CLEC4C, CD44, CYB5R1, IL17RA, DDN, IL17C, GDNF, CHUK, EGFR, VIL1, CASP9, NTRK1, RILPL2, RILPL1, MEFV, CCDC17,
ATG7, GNG8, SCN10A, ATG3, MAVS, CTSL, CYP2E1, ZFP36L1, HSP90AA1, KRT1, KCNH2, KLRC2, ADA, PHEX, FCER1G, GABARAPL2, CXCL12, SDR39U1, UVRAG, STAT5A, BCL2L1, TH, ACR, PIM2, VPS35,
DVL1, KIT, IKBKE, UNC93B1, HLA-G, CD7, CYB5R3, LCE1E, ERMAP, BCL10, CD300C, BTNL8, PRDX5, FGD6, IL10RB, PDE4A, ASAP1, OAS3, POMC, KRT39, CXCL5, EDNRB, MMP1
